autophagy of peroxisome
Homo sapiens, Harmonizome dataset GO Biological Process Annotations 2025

Link: http://amigo.geneontology.org/amigo/term/GO:0030242
Set type: biological process
Association: gene-biological process associations from curated gene annotations
Measurement: association by literature curation

Genes (16):
- ACBD5 (acyl-CoA binding domain containing 5)
- ATG2A (autophagy related 2A)
- ATG2B (autophagy related 2B)
- ATM (ATM serine/threonine kinase)
- PEX2 (peroxisomal biogenesis factor 2)
- PEX5 (peroxisomal biogenesis factor 5)
- PIK3C3 (phosphatidylinositol 3-kinase catalytic subunit type 3)
- PIK3R4 (phosphoinositide-3-kinase regulatory subunit 4)
- PJVK (pejvakin)
- RB1CC1 (RB1 inducible coiled-coil 1)
- SQSTM1 (sequestosome 1)
- USP30 (ubiquitin specific peptidase 30)
- WDR45 (WD repeat domain 45)
- WDR45B (WD repeat domain 45B)
- WIPI1 (WD repeat domain, phosphoinositide interacting 1)
- WIPI2 (WD repeat domain, phosphoinositide interacting 2)
